NAD+ biosynthetic process via the salvage pathway
Macaca mulatta, Gene Ontology annotations

The chemical reactions and pathways resulting in the formation of nicotinamide-adenine dinucleotide (NAD+) from vitamin B3 derivatives (including nicotinic acid (NA) and nicotinamide (NAM)), beta-nicotinamide D-ribonucleotide (NMN), nicotinamide riboside (NR) or nicotinate riboside (NAR), without de novo synthesis.

Identifier: GO:0034355
Synonyms: NAD biosynthetic process via the salvage pathway; NAD salvage; NAD salvage pathway
Parent terms: is a NAD+ biosynthetic process; is a pyridine nucleotide salvage; is a purine nucleotide salvage
Aspect: biological process
Evidence codes: IBA biological aspect of ancestor; IEA electronic annotation

Genes annotated directly (9):
- NAMPT (nicotinamide phosphoribosyltransferase): involved in, IEA
- NADSYN1 (NAD synthetase 1): involved in, IEA
- NMNAT2 (nicotinamide nucleotide adenylyltransferase 2): involved in, IEA; IBA
- PNP (purine nucleoside phosphorylase): involved in, IBA
- F7H566: involved in, IBA
- NMNAT3 (nicotinamide nucleotide adenylyltransferase 3): involved in, IBA; IEA
- NMRK2 (nicotinamide riboside kinase 2): involved in, IEA
- NMNAT1 (nicotinamide nucleotide adenylyltransferase 1): involved in, IBA; IEA
- NAPRT (nicotinate phosphoribosyltransferase): involved in, IBA; IEA
